# extrachromosomal dna

Organism: Homo sapiens
Source: Harmonizome dataset COMPARTMENTS Text-mining Protein Localization Evidence Scores
Set type: cellular component
Association: protein-cellular component associations from automated text-mining of biomedical literature
Measurement: association by text-mining

DNA structures that are not part of a chromosome. (Gene Ontology, GO_0046821)

Genes (75):
RAPGEF5, PSG2, IGLV7-43, LSS, RABAC1, PSG3, RAD52, DHFR, TRAC, TENT4A, EML4, NBPF10, INTS11, ARFRP1, FAH, APEH, HRAS, UPRT, PHB2, NBPF8, MIER1, DYNLRB1, PREB, POLM, NOTO,
PLS1, WRN, SFRP2, CD7, PROK2, LIG4, TYMS, RAD51, CNOT1, RECQL4, ESCO2, GTF3C1, XPNPEP1, DAND5, POLH, PROCR, ATP2C1, MGMT, SLC16A4, KRT9, EGFR, SFRP1, FGR, CD6, MCM3,
ABCB4, ERCC4, IL2, CDK7, PER2, MYCN, CDC7, GLB1, ZKSCAN7, IL4, DSPP, ERCC1, LIG1, LIG3, TICAM2, SIRT2, CDC14A, PRL, AICDA, KRAS, CA3, HK2, GSTM1, CENPB, RHO
